rRNA metabolic process
Dictyostelium discoideum, Gene Ontology annotations

The chemical reactions and pathways involving rRNA, ribosomal RNA, a structural constituent of ribosomes.

Identifier: GO:0016072
Synonyms: rRNA metabolism
Parent terms: is a RNA metabolic process
Child terms with annotated genes: rRNA processing (160); rRNA transcription (5); rRNA catabolic process (10)
Aspect: biological process
Evidence codes: IEA electronic annotation

Genes annotated directly (1):
- nat10 (hypothetical protein): involved in, IEA

Further genes annotated to more specific terms (170):
DDB_G0285875, DDB_G0288255, DDB_G0279755, utp20, rio1, pwp2, rpl37, nola2, rps7, DDB_G0291310, nhp2l1, fcf1, DDB_G0283013, DDB_G0291740, xrn1, DDB_G0275633, ddx10, DDB_G0284053, DDB_G0292692, DDB_G0290555, DDB_G0278493, mrt4, DDB_G0272090, wdr3, DDB_G0271796,
bxdc5, DDB_G0274505, rps13, fsjC, DDB_G0279835, exosc10, eIF6, DDB_G0282497, nol9, utp11, DDB_G0267872, DDB_G0277479, DDB_G0276213, lsm6, DDB_G0292468, DDB_G0277279, DDB_G0276783, DDB_G0277775, bxdc1, fbl, rrs1, nol1, DDB_G0277359, eriA, DDB_G0282961,
utp15, utp23, DDB_G0267822, rpl7a, nvl, DDB_G0285377, DDB_G0295715, nol6, DDB_G0282549, DDB_G0272176, bysl, wdr18, DDB_G0280463, DDB_G0273547, DDB_G0290181, DDB_G0293614, pop1, rcl1, DDB_G0270496, DDB_G0279809, DDB_G0282901, DDB_G0285489, rpa1, utp5, DDB_G0281621,
ddx49, imp4, dhx37, DDB_G0289415, DDB_G0276255, DDB_G0271396, DDB_G0276449, esf2, rps16, pop4, ddx55, drpp30, DDB_G0279565, DDB_G0278331, nola3, rexo1, DDB_G0284817, DDB_G0281097, DDB_G0279321, DDB_G0269676, nola1, nol5a, rio2, DDB_G0273417, drpp40,
DDB_G0290591, DDB_G0272997, DDB_G0268212, ddx56, DDB_G0289235, DDB_G0292146, utp6, DDB_G0268186, mrd1, DDB_G0279821, DDB_G0269722, DDB_G0278751, rps19, DDB_G0290553, rps21, DDB_G0275919, DDB_G0290031, DDB_G0267572, dimt1l, nop14, DDB_G0284343, DDB_G0291328, imp3, emg1, wdr12,
cirh1a, nola4, DDB_G0286941, rexo4, DDB_G0269830, DDB_G0281839, ddx18, wdr36, wdr46, ddx52, DDB_G0275403, ddx47, DDB_G0293562, nol10, bms1l, DDB_G0270202, DDB_G0293412, DDB_G0283949, bxdc2, pwp1, DDB_G0285543, helA, DDB_G0269312, nog1, DDB_G0280251,
utp13, sas10, fsjB, utp18, DDB_G0276815, mak16l, utp14, DDB_G0275433, DDB_G0286199, ddx27, mpp10, rps27, DDB_G0271100, DDB_G0274953, DDB_G0271724, gtf3c5, rps28, ppan, rpl7, rpl35
